ZNF326 (Homo sapiens): relations recorded in curated interaction databases

ZNF326 interacts with AATF (BioGRID) [PMID 31363146]; ACE2 (BioGRID) [PMID 36057605]; AGO1 (IntAct/BioGRID) [PMID 17932509]; APOBEC3D (IntAct/BioGRID) [PMID 28514442, 33961781]; AR (BioGRID) [PMID 35785414]; ARHGEF15 (BioGRID) [PMID 32203420]; ATF1 (BioGRID) [PMID 29884807, 35271311]; AURKA (BioGRID) [PMID 32989298]; B9D2 (IntAct/BioGRID) [PMID 26638075]; BCOR (IntAct/BioGRID) [PMID 27505670]; BIRC3 (BioGRID) [PMID 30948266]; BMI1 (BioGRID) [PMID 24457600]; BRCA1 (BioGRID) [PMID 26831064]; BRD4 (BioGRID) [PMID 31239290]; BRINP1 (IntAct/BioGRID) [PMID 22446626]; BUD31 (BioGRID) [PMID 22939629]; CAND1 (IntAct/BioGRID) [PMID 21145461]; CCDC8 (BioGRID) [PMID 24711643]; CD274 (BioGRID) [PMID 32941674]; CEP164 (IntAct/BioGRID) [PMID 26638075]; CFTR (IntAct) [PMID 36012204]; CHD3 (BioGRID) [PMID 28977666]; CHD4 (BioGRID) [PMID 28977666]; CIC (BioGRID) [PMID 29844126]; CIT (BioGRID) [PMID 31586073].
ZNF326 interacts with CLEC4E (BioGRID) [PMID 34709727]; CNTRL (IntAct/BioGRID) [PMID 26638075]; CNTROB (IntAct/BioGRID) [PMID 26638075]; COPB2 (BioGRID) [PMID 35271311]; COPS4 (BioGRID) [PMID 35831314]; CPSF6 (BioGRID) [PMID 35271311]; CTCF (IntAct/BioGRID) [PMID 34591612]; CTNNB1 (BioGRID) [PMID 27684187, 30691485]; CUL3 (IntAct/BioGRID) [PMID 21145461]; CUL7 (BioGRID) [PMID 24711643]; DCAF4 (BioGRID) [PMID 37689310]; DCUN1D1 (IntAct/BioGRID) [PMID 21145461]; DDR1 (IntAct/BioGRID) [PMID 35384245]; DDX21 (BioGRID) [PMID 35271311]; DDX5 (BioGRID) [PMID 35271311]; DEPDC1B (BioGRID) [PMID 32203420]; DHX9 (BioGRID) [PMID 35271311]; DOT1L (BioGRID) [PMID 35850772]; DPF2 (BioGRID) [PMID 28533407]; DUSP14 (BioGRID) [PMID 28675297]; EED (BioGRID) [PMID 24457600]; EIF2B2 (BioGRID) [PMID 33961781]; EIF5 (BioGRID) [PMID 35831314]; ELAVL2 (IntAct/BioGRID) [PMID 28514442, 33961781]; EMC9 (BioGRID) [PMID 35271311].
ZNF326 interacts with EPHA10 (IntAct/BioGRID) [PMID 35384245]; ESR1 (IntAct/BioGRID) [PMID 31527615]; ESR2 (BioGRID) [PMID 29509190]; EWSR1 (BioGRID) [PMID 29884807]; FAM120A (BioGRID) [PMID 33961781]; FANCD2 (BioGRID) [PMID 31180492]; FBXW11 (BioGRID) [PMID 25332235, 25900982, 33961781]; FGFR2 (IntAct/BioGRID) [PMID 35384245]; FGFR3 (IntAct/BioGRID) [PMID 35384245]; FOXP3 (IntAct/BioGRID) [PMID 25609649]; FOXQ1 (IntAct/BioGRID) [PMID 25609649]; FURIN (BioGRID) [PMID 34709727]; FUS (IntAct/BioGRID) [PMID 27460707, 29884807, 35271311]; GEMIN4 (IntAct/BioGRID) [PMID 32296183]; GSPT2 (BioGRID) [PMID 33961781]; GYS1 (IntAct/BioGRID) [PMID 32296183]; H2BC9 (IntAct/BioGRID) [PMID 30021884]; H4C1 (BioGRID) [PMID 30804502]; H4C11 (BioGRID) [PMID 30804502]; H4C12 (BioGRID) [PMID 30804502]; H4C13 (BioGRID) [PMID 30804502]; H4C14 (BioGRID) [PMID 30804502]; H4C15 (BioGRID) [PMID 30804502]; H4C16 (BioGRID) [PMID 30804502]; H4C2 (BioGRID) [PMID 30804502].
ZNF326 interacts with H4C3 (BioGRID) [PMID 30804502]; H4C4 (BioGRID) [PMID 30804502]; H4C5 (BioGRID) [PMID 30804502]; H4C6 (BioGRID) [PMID 30804502]; H4C8 (BioGRID) [PMID 30804502]; H4C9 (BioGRID) [PMID 30804502]; HDAC11 (IntAct/BioGRID) [PMID 23752268]; HDLBP (BioGRID) [PMID 36244648]; HMGB1 (IntAct/BioGRID) [PMID 29721183]; HNRNPA1 (IntAct/BioGRID) [PMID 22446626, 26496610, 34079125]; HNRNPA2B1 (BioGRID) [PMID 35271311]; HNRNPC (BioGRID) [PMID 33961781]; HNRNPH1 (BioGRID) [PMID 26760575, 28977470, 35271311]; HNRNPL (BioGRID) [PMID 35271311]; HNRNPM (BioGRID) [PMID 22939629]; HNRNPUL2 (BioGRID) [PMID 33961781]; HOOK1 (BioGRID) [PMID 28718761]; HOOK3 (BioGRID) [PMID 28718761]; HP1BP3 (BioGRID) [PMID 22939629]; HUWE1 (BioGRID) [PMID 35831314]; IGF2BP1 (BioGRID) [PMID 35271311]; IK (BioGRID) [PMID 22939629]; ILF2 (BioGRID) [PMID 33961781]; ILF3 (BioGRID) [PMID 22939629, 35271311]; JUN (IntAct) [PMID 25609649].
ZNF326 interacts with KDF1 (BioGRID) [PMID 32239614]; KHDRBS3 (IntAct/BioGRID) [PMID 32296183]; KIF14 (BioGRID) [PMID 31586073]; KIF23 (BioGRID) [PMID 31586073]; KLF4 (IntAct/BioGRID) [PMID 35140242]; KPNA3 (BioGRID) [PMID 35271311]; KPNA5 (IntAct/BioGRID) [PMID 32296183]; LARP4B (BioGRID) [PMID 33961781]; LIN28A (IntAct) [PMID 34816099]; LMTK3 (IntAct/BioGRID) [PMID 35384245]; LTK (IntAct/BioGRID) [PMID 35384245]; MAP1LC3A (IntAct) [PMID 20562859]; MAP1LC3B (IntAct) [PMID 20562859]; MATR3 (IntAct/BioGRID) [PMID 26496610, 29511296, 29884807]; MDM2 (IntAct) [PMID 20195357]; MED1 (BioGRID) [PMID 22939629]; MEN1 (BioGRID) [PMID 35850772]; MERTK (IntAct/BioGRID) [PMID 35384245]; MOV10 (IntAct/BioGRID) [PMID 30833792]; MRPL2 (BioGRID) [PMID 33961781]; MYC (BioGRID) [PMID 29467282, 35013218, 36424410]; MYCN (BioGRID) [PMID 35013218]; NBEAL2 (IntAct) [PMID 29187380]; NCBP1 (IntAct) [PMID 32960270]; NCBP3 (IntAct) [PMID 32960270].
ZNF326 interacts with NCOA5 (BioGRID) [PMID 32296183]; NFIA (BioGRID) [PMID 22939629]; NGEF (BioGRID) [PMID 32203420]; NIF3L1 (BioGRID) [PMID 33961781]; NR2C2 (BioGRID) [PMID 30463901]; NR4A1 (BioGRID) [PMID 33087562]; NUP35 (BioGRID) [PMID 32344865]; NUPR1 (BioGRID) [PMID 32780723]; OASL (IntAct/BioGRID) [PMID 30833792]; OBSL1 (BioGRID) [PMID 24711643]; ODF2 (IntAct) [PMID 35709258]; PABPC5 (BioGRID) [PMID 33961781]; PAIP1 (BioGRID) [PMID 33961781]; PAIP2B (BioGRID) [PMID 33961781]; PCGF1 (IntAct/BioGRID) [PMID 27505670]; PIK3CA (IntAct) [PMID 34591642]; PINK1 (BioGRID) [PMID 31300519]; PLEKHA4 (BioGRID) [PMID 31091453]; POLR2A (IntAct/BioGRID) [PMID 22446626]; POLR2C (BioGRID) [PMID 22446626]; PPIE (BioGRID) [PMID 27684187]; PPP1CA (BioGRID) [PMID 22939629]; PPP1CB (IntAct/BioGRID) [PMID 26496610]; PPP1CC (IntAct/BioGRID) [PMID 26496610, 30344098]; PRC1 (BioGRID) [PMID 31586073].
ZNF326 interacts with PRKN (BioGRID) [PMID 35256949, 35509820]; PRMT1 (BioGRID) [PMID 34728620]; PRMT5 (BioGRID) [PMID 28977470]; PRPF6 (BioGRID) [PMID 22939629]; PRR3 (BioGRID) [PMID 33961781]; PSPC1 (BioGRID) [PMID 35271311]; PTEN (BioGRID) [PMID 31685992]; PTPN11 (IntAct) [PMID 35384245]; PURG (BioGRID) [PMID 33961781]; PYHIN1 (BioGRID) [PMID 28077445]; RAF1 (BioGRID) [PMID 36244648]; RALY (BioGRID) [PMID 35831314]; RBM14 (BioGRID) [PMID 35271311]; RBM39 (BioGRID) [PMID 28302793, 35271311]; RBM42 (BioGRID) [PMID 35271311]; RBM47 (BioGRID) [PMID 33961781]; RBMS2 (BioGRID) [PMID 33961781]; RC3H1 (BioGRID) [PMID 26170170, 30209976]; RC3H2 (BioGRID) [PMID 30209976]; RCHY1 (BioGRID) [PMID 34091597]; RECQL4 (BioGRID) [PMID 29229926]; RNF181 (BioGRID) [PMID 29511261]; RNF2 (BioGRID) [PMID 24457600]; RNF4 (BioGRID) [PMID 32521226]; RNF40 (BioGRID) [PMID 35271311].
ZNF326 interacts with RPL4 (BioGRID) [PMID 33961781]; RRP1B (IntAct) [PMID 20926688]; RTCB (BioGRID) [PMID 35271311]; RUNX1 (BioGRID) [PMID 28533407]; S100A9 (BioGRID) [PMID 22939629]; SEPTIN2 (BioGRID) [PMID 22939629]; SEPTIN7 (BioGRID) [PMID 22939629]; SF3A1 (BioGRID) [PMID 22939629, 35271311]; SF3B1 (BioGRID) [PMID 22939629, 35271311]; SF3B6 (BioGRID) [PMID 22939629]; SLC16A11 (IntAct) [PMID 28666119]; SLC25A10 (BioGRID) [PMID 22939629]; SLC26A4-AS1 (BioGRID) [PMID 32939012]; SMARCB1 (IntAct) [PMID 30108113]; SMURF1 (BioGRID) [PMID 34662580]; SNRNP40 (BioGRID) [PMID 37689310]; SNRNP70 (BioGRID) [PMID 29802200, 33961781]; SNRPA (BioGRID) [PMID 35271311]; SNRPB (BioGRID) [PMID 35271311]; SNRPC (BioGRID) [PMID 35271311]; SNRPF (BioGRID) [PMID 35271311]; SNU13 (BioGRID) [PMID 22939629]; SNW1 (IntAct/BioGRID) [PMID 20467437]; SOS2 (BioGRID) [PMID 32203420]; SPRTN (BioGRID) [PMID 33567341].
ZNF326 interacts with SPTA1 (IntAct/BioGRID) [PMID 32296183]; SRPK2 (IntAct/BioGRID) [PMID 32707033]; SRSF1 (BioGRID) [PMID 22939629]; SRSF3 (BioGRID) [PMID 33961781]; SRSF7 (BioGRID) [PMID 33961781]; SSRP1 (BioGRID) [PMID 35271311]; STIP1 (BioGRID) [PMID 33239621]; SUZ12 (BioGRID) [PMID 24457600]; TAF15 (BioGRID) [PMID 29884807]; TEK (IntAct/BioGRID) [PMID 35384245]; TFAP2A (IntAct) [PMID 24835590]; THOC6 (BioGRID) [PMID 22939629]; TOP1 (BioGRID) [PMID 35271311]; TP53 (BioGRID) [PMID 32807901]; TRAF6 (BioGRID) [PMID 27507811]; TRIM23 (BioGRID) [PMID 35844135]; TRIM25 (BioGRID) [PMID 29117863]; TRIM28 (BioGRID) [PMID 29955894]; TRIM31 (BioGRID) [PMID 34650049]; TRIM67 (BioGRID) [PMID 36215168]; UFL1 (BioGRID) [PMID 32807901]; UQCRC2 (BioGRID) [PMID 22939629]; USP37 (BioGRID) [PMID 26299517]; VAV3 (BioGRID) [PMID 32203420]; VCP (BioGRID) [PMID 23383273].
ZNF326 interacts with VMAC (IntAct/BioGRID) [PMID 32296183]; WDR77 (BioGRID) [PMID 28977470]; YWHAH (IntAct/BioGRID) [PMID 36931259]; ZBTB2 (BioGRID) [PMID 33301849]; ZC3H18 (BioGRID) [PMID 29298432]; ZFC3H1 (BioGRID) [PMID 33961781]; ZNF346 (BioGRID) [PMID 33961781]; ZRANB1 (BioGRID) [PMID 35944360].
ZNF326 is in a complex with CCAR2 (IntAct/CORUM) [PMID 14681455, 22446626].